Organism: Xenopus laevis
Source: Alliance of Genome Resources disease annotations
Evidence codes: IEA electronic annotation

Associated genes (2):
- dnajb4.L (DnaJ heat shock protein family (Hsp40) member B4 L homeolog): implicated via orthology, IEA based on DNAJB4 (Hsa)
- dnajb4.S (DnaJ heat shock protein family (Hsp40) member B4 S homeolog): implicated via orthology, IEA based on DNAJB4 (Hsa)

Disease: congenital myopathy 21
A congenital myopathy that is characterized by diaphragmatic weakness and spinal rigidity and that has material basis in homozygous mutation in the DNAJB4 gene on chromosome 1p31.
Identifier: DOID:0081353
Synonyms: CMYO21; CMYP21; congenital myopathy 21 with early respiratory failure
Parent terms: is a autosomal recessive disease; is a congenital myopathy; is a respiratory failure
